# FOXP3 (forkhead box P3)

Organism: Homo sapiens
Source: ChEA3 tissue library, breast
Content: genes co-expressed with the factor in samples of this tissue

Co-expressed genes (300):
AC005722.4, RP11-959I15.1, CD2, RP11-29B11.5, GNAT1, TAAR2, AQP2, NR1H3, GGTA2P, NPAP1P6, DMC1, LILRP1, CTDP1, FGFR3P1, ZNF555, SLAMF1, PEAK3, RPL18AP16, U51561.1, AC114814.2, OR7A18P, NYX, ACNATP, RP11-20P5.2, DPEP3,
TMEM17, R3HDM4, IZUMO1R, RPSAP34, RP11-345P4.11, CTD-2555K7.3, AC068831.12, IMP3P1, POM121L10P, DMRTB1, DUSP8P2, C10orf62, RP5-998G20.1, MRPS21P2, MTND2P17, SHC1P1, AC002523.1, AC093166.2, OR2P1P, KRT8P19, CICP7, RP4-562J12.1, ACTL7B, PURA, GAPDHP45,
PHOX2B, AC013399.3, AC138035.3, OR51S1, CLRN2, RP1-159M24.1, LY6L, RPSAP66, SPMAP1, DRD3, AC062016.2, KRT74, MARK2P17, OR4A4P, GYG1P1, OR10H1, UGT2A2, KRTAP5-5, ECM1P2, HYPK, IL17B, FGF6, RP13-672B3.5, SLC4A9, UBBP3,
RP11-963H1.1, BMS1P8, SPATA31E2P, ADAMTSL1, AC097523.1, NUS1P3, RP1-169K13.3, OR2L1P, OR4B1, RP11-548K12.7, CAPZA3, TNRC18P2, HLA-J, CH507-236L23.5, RP11-351O2.2, DENND1C, GPR83, FATE1, IFNA10, TAS1R2, RPL34P29, SLC25A36P1, RP11-570J4.2, DAGLB, SERPINA2,
GLUD1P3, LA16C-60H5.7, AC104131.1, AC006130.4, POU5F1P6, KCNK4, OR6J1, CICP13, GAPDHP23, IFNLR1, LHFPL1, RP11-344N17.6, BCAR1P2, RP11-548K12.6, OR4G4P, AC111200.7, KRTAP4-5, RUFY3, RP11-6B19.3, RP11-420L9.2, AF238378.7, CBFA2T2, SPATA31F2P, GAPDHP21, GLTPD2,
LGI3, AC006022.4, DNAJB1P1, PDE4C, FKBP11, RP11-395C3.1, NTSR2, TMEM229A, KRT27, GLUD1P2, RP11-810H18.1, OR1A1, KRTAP10-3, EMC3-AS1, ZAN, TMEM235, PLPP4, ALG1L15P, ASIC2, IGHVII-78-1, POM121L4P, CDNF, HMGB3P7, RP11-417B4.3, RP11-424C20.2,
MAGEA10, RRP7A, CICP19, KIR2DL2, ITIH6, CTD-2160D9.1, IL3, PSD2, CEND1, CST13P, ARL11, HIGD1AP14, CCN6, MPC1L, LCN9, PRAMEF9, REG1B, RP11-492D6.3, RP11-1360M22.2, ZNF428, RPSAP15, OR2L2, CTB-52I2.4, RP11-116B19.2, DEF6,
OR2T27, PTP4A1P3, RASGRP3, CD3E, MAG, EPC1, OR2A5, GOLGA2P4, RP11-457I16.4, AC104308.2, MTCO1P52, SALL4P6, DPEP2, SLC36A3, CLUHP3, RBM8B, OR4A42P, SFPQP1, CSF2RB, BPIFB4, KRTAP4-1, ADAD1, KIF4CP, MROH7-TTC4, TEX55,
TMEM97P1, C2CD4D, DNAAF10, MRGPRX3, GRAMD4P6, RP11-356C4.6, TRAPPC2L, LINC02694, CCDC27, GLT6D1, AC010240.3, RP11-368P15.1, CTC-295J13.3, SERPINH1P1, RPS11P6, R3HDML, DUSP8P1, ATP4A, PGA5, CRLF2, LL0XNC01-16G2.1, MUC17, OR7A1P, STKLD1, TP53TG3GP,
RP11-24M17.5, SSTR4, RFKP2, RP13-93L13.2, ATOH7, OPN4, CACTIN, RP11-404G16.2, KRT42P, PRSS36, GAPDHP48, POM121L6P, HMGN1P2, ZNF415, SIGLEC12, RIBC1, IGKV2D-18, NKX2-3, GPHA2, LL22NC03-80A10.6, GAPDHP74, ZMYND15, HNRNPA1P39, MROH4P, RP11-791G16.4,
AL022345.10, KCNK12, VRTN, TTBK1, CAPN14, BTF3L4P3, LIPM, CCDC12, MUC22, RP11-267M23.6, RP11-335G20.7, ZSCAN20, CPNE9, AL360294.1, PRAMEF15, MARCHF10, SSX6P, OR7E158P, NF1P12, RP13-279N23.2, AF196972.4, OR8G1, C9orf85, TRAV16, FCRL2,
SETP4, SSTR5, STRC, OR2A7, FMO9P, QNG1, POU2F3, RBFOX3, SLC35E4, AC005336.5, SNX18P9, TMEM97P2, ZNF274, ZSCAN5B, RP4-614C10.1, KCNT2, KIR2DP1, RP11-278L15.4, PGPEP1L, MEP1AP4, ZNF689, ZBTB3, KLF2P1, AC009518.2, TRIM24
